CD4+ T cell, Stomach, Gastric Adenocarcinoma
Homo sapiens, CellMarker 2.0

Cell Ontology: CL:0000624
Papers: Single-cell dissection of intratumoral heterogeneity and lineage diversity in metastatic gastric adenocarcinoma. Nature medicine 2021 (PMID 33398161)
Tissue: Stomach
Condition: Gastric Adenocarcinoma

Marker genes (6):
- CD40LG (CD40 ligand): experiment (PMID 33398161)
- PTPRC (protein tyrosine phosphatase receptor type C): experiment (PMID 33398161)
- CD3D (CD3 delta subunit of T-cell receptor complex): experiment (PMID 33398161)
- CD3E (CD3 epsilon subunit of T-cell receptor complex): experiment (PMID 33398161)
- CD4 (CD4 molecule): experiment (PMID 33398161)
- IL7R (interleukin 7 receptor): experiment (PMID 33398161)
